Organism: Homo sapiens
Source: Harmonizome dataset COMPARTMENTS Curated Protein Localization Evidence Scores
Set type: cellular component
Association: protein-cellular component associations by integrating evidence from manual literature curation
Measurement: association by literature curation

Genes (10):
- HLA-A (major histocompatibility complex, class I, A)
- HFE (homeostatic iron regulator)
- HLA-E (major histocompatibility complex, class I, E)
- HLA-C (major histocompatibility complex, class I, C)
- MR1 (major histocompatibility complex, class I-related)
- B2M (beta-2-microglobulin)
- HLA-F (major histocompatibility complex, class I, F)
- HLA-G (major histocompatibility complex, class I, G)
- HLA-B (major histocompatibility complex, class I, B)
- AZGP1 (alpha-2-glycoprotein 1, zinc-binding)

Set: mhc class i protein complex
A transmembrane protein complex composed of a MHC class I alpha chain and an invariant beta2-microglobin chain, and with or without a bound peptide antigen. Class I here refers to classical class I molecules. (Gene Ontology, GO_0042612)
